Organism: Bos taurus
Source: Gene Ontology annotations
Aspect: molecular function
Evidence codes: IEA electronic annotation

Genes annotated directly (1):
- SMYD5 (SMYD family member 5): enables, IEA

GO term: histone H4K20 trimethyltransferase activity
Catalysis of the reaction: L-lysyl(20)-[histone H4] + 3 S-adenosyl-L-methionine = 3 H+ + N(6),N(6),N(6)-trimethyl-L-lysyl(20)-[histone H4] + 3 S-adenosyl-L-homocysteine. This reaction is the addition of three methyl groups to the lysine residue at position 20 of the histone H4 protein, producing histone H4K20me3.
Identifier: GO:0140943
Synonyms: histone H4K20 trimethylase activity; histone H4K20 trimethylation; histone lysine N-trimethyltransferase activity (H4-K20 specific)
Parent terms: is a histone H4K20 methyltransferase activity
